Disease: Prescription Drug Abuse
Species: Homo sapiens
Database: DisGeNET, all sources
UMLS: C4316881
Class: Finding

Score 0.3 or more (115):
- ADARB2 (adenosine deaminase RNA specific B2 (inactive))
- ATP1B1 (ATPase Na+/K+ transporting subunit beta 1)
- CDH13 (cadherin 13)
- CFTR (CF transmembrane conductance regulator)
- CHRM2 (cholinergic receptor muscarinic 2)
- CHRNA5 (cholinergic receptor nicotinic alpha 5 subunit)
- CNR1 (cannabinoid receptor 1)
- CYP2D6 (cytochrome P450 family 2 subfamily D member 6 (gene/pseudogene))
- DDX1 (DEAD-box helicase 1)
- DNAH8 (dynein axonemal heavy chain 8)
- DOCK1 (dedicator of cytokinesis 1)
- DRD2 (dopamine receptor D2)
- DSCAM (DS cell adhesion molecule)
- EHHADH (enoyl-CoA hydratase and 3-hydroxyacyl CoA dehydrogenase)
- ETV6 (ETS variant transcription factor 6)
- FAAH (fatty acid amide hydrolase)
- FHIT (fragile histidine triad diadenosine triphosphatase)
- GRIA4 (glutamate ionotropic receptor AMPA type subunit 4)
- GRIK2 (glutamate ionotropic receptor kainate type subunit 2)
- GRM5 (glutamate metabotropic receptor 5)
- GRM7 (glutamate metabotropic receptor 7)
- INSR (insulin receptor)
- AFF3 (ALF transcription elongation factor 3)
- ABLIM1 (actin binding LIM protein 1)
- MSRA (methionine sulfoxide reductase A)
- MYO6 (myosin VI)
- NPY (neuropeptide Y)
- NRCAM (neuronal cell adhesion molecule)
- OPRD1 (opioid receptor delta 1)
- OPRM1 (opioid receptor mu 1)
- PBX1 (PBX homeobox 1)
- PDE1C (phosphodiesterase 1C)
- PMAIP1 (phorbol-12-myristate-13-acetate-induced protein 1)
- PRKCE (protein kinase C epsilon)
- PRKCH (protein kinase C eta)
- QSOX1 (quiescin sulfhydryl oxidase 1)
- RAD51B (RAD51 paralog B)
- SLC6A4 (solute carrier family 6 member 4)
- SLC10A2 (solute carrier family 10 member 2)
- SLC22A3 (solute carrier family 22 member 3)
- EIPR1 (EARP complex and GARP complex interacting protein 1)
- CSRP3 (cysteine and glycine rich protein 3)
- BCAR3 (BCAR3 adaptor protein, NSP family member)
- MKNK1 (MAPK interacting serine/threonine kinase 1)
- PRPF4 (pre-mRNA splicing tri-snRNP complex factor PRPF4)
- PIWIL1 (piwi like RNA-mediated gene silencing 1)
- NRXN3 (neurexin 3)
- AKAP7 (A-kinase anchoring protein 7)
- CXCL14 (C-X-C motif chemokine ligand 14)
- CHD1L (chromodomain helicase DNA binding protein 1 like)
- SLK (STE20 like kinase)
- FARP1 (FERM, ARH/RhoGEF and pleckstrin domain protein 1)
- PATJ (PATJ crumbs cell polarity complex component)
- ABCC4 (ATP binding cassette subfamily C member 4 (PEL blood group))
- KLF12 (KLF transcription factor 12)
- PLA2R1 (phospholipase A2 receptor 1)
- LIMCH1 (LIM and calponin homology domains 1)
- SAMD4A (sterile alpha motif domain containing 4A)
- XPO6 (exportin 6)
- FKBP15 (FKBP prolyl isomerase family member 15)
- SYNE1 (spectrin repeat containing nuclear envelope protein 1)
- RHBDD3 (rhomboid domain containing 3)
- TIAM2 (TIAM Rac1 associated GEF 2)
- FAM184B (family with sequence similarity 184 member B)
- CTNNA3 (catenin alpha 3)
- CD274 (CD274 molecule)
- NME7 (NME/NM23 family member 7)
- POLR1D (RNA polymerase I and III subunit D)
- SLC45A2 (solute carrier family 45 member 2)
- MPC1 (mitochondrial pyruvate carrier 1)
- CHCHD3 (coiled-coil-helix-coiled-coil-helix domain containing 3)
- APPL2 (adaptor protein, phosphotyrosine interacting with PH domain and leucine zipper 2)
- CCDC91 (coiled-coil domain containing 91)
- PACS1 (phosphofurin acidic cluster sorting protein 1)
- FRMD4A (FERM domain containing 4A)
- WDR11 (WD repeat domain 11)
- PARVA (parvin alpha)
- MYO5C (myosin VC)
- TENM2 (teneurin transmembrane protein 2)
- GBA3 (glucosylceramidase beta 3 (gene/pseudogene))
- XYLT1 (xylosyltransferase 1)
- CSMD1 (CUB and Sushi multiple domains 1)
- CDCP1 (CUB domain containing protein 1)
- PCDH15 (protocadherin related 15)
- FAM184A (family with sequence similarity 184 member A)
- ZNF385D (zinc finger protein 385D)
- TTC21B (tetratricopeptide repeat domain 21B)
- THSD4 (thrombospondin type 1 domain containing 4)
- SEMA6D (semaphorin 6D)
- CSRNP3 (cysteine and serine rich nuclear protein 3)
- ZNF606 (zinc finger protein 606)
- FHOD3 (formin homology 2 domain containing 3)
- COLEC12 (collectin subfamily member 12)
- LRMDA (leucine rich melanocyte differentiation associated)
- RTL6 (retrotransposon Gag like 6)
- HYCC1 (hyccin PI4KA lipid kinase complex subunit 1)
- AGBL4 (AGBL carboxypeptidase 4)
- ZNF804A (zinc finger protein 804A)
- CADPS2 (calcium dependent secretion activator 2)
- SLC2A13 (solute carrier family 2 member 13)
- XKR4 (XK related 4)
- CSMD3 (CUB and Sushi multiple domains 3)
- ANO4 (anoctamin 4)
- BPIFA2 (BPI fold containing family A member 2)
- MACROD2 (mono-ADP ribosylhydrolase 2)
- MPP7 (MAGUK p55 scaffold protein 7)
- SPMIP5 (sperm microtubule inner protein 5)
- LDLRAD3 (low density lipoprotein receptor class A domain containing 3)
- OR51E1 (olfactory receptor family 51 subfamily E member 1)
- C19orf18 (chromosome 19 open reading frame 18)
- ZNF366 (zinc finger protein 366)
- CERS6 (ceramide synthase 6)
- HSPA12A (heat shock protein family A (Hsp70) member 12A)
- TMPRSS7 (transmembrane serine protease 7)
- C5orf63 (chromosome 5 open reading frame 63)
